Organism: Canis lupus familiaris
Source: Gene Ontology annotations
Aspect: molecular function
Evidence codes: IBA biological aspect of ancestor; IEA electronic annotation

Genes annotated directly (1):
- SGSH: enables, IBA; IEA

GO term: N-sulfoglucosamine sulfohydrolase activity
Catalysis of the reaction: N-sulfo-D-glucosamine + H2O = D-glucosamine + sulfate.
Identifier: GO:0016250
Synonyms: N-sulphoglucosamine sulphohydrolase activity
Parent terms: is a hydrolase activity, acting on sulfur-nitrogen bonds
